Cancer cell, Breast, Breast Cancer
Mus musculus, CellMarker 2.0

Cell Ontology: CL:0001064
Papers: Low-Dose Anti-Angiogenic Therapy Sensitizes Breast Cancer to PD-1 Blockade. Clinical cancer research : an official journal of the American Association for 2019 (PMID 31848190) | Exosomal miR-19a and IBSP cooperate to induce osteolytic bone metastasis of estrogen receptor-positive breast cancer. Nature communications 2021 (PMID 34465793) | Entinostat Decreases Immune Suppression to Promote Antitumor Responses in a HER2+ Breast Tumor Microenvironmen. Cancer immunology research 2022 (PMID 35201318)
Tissue: Breast
Condition: Breast Cancer

Marker genes (4):
- Cdh1 (cadherin 1): experiment (PMID 35201318)
- E-cadherin: experiment (PMID 34465793)
- Erbb2 (erb-b2 receptor tyrosine kinase 2): experiment (PMID 35201318)
- TGF-β: experiment (PMID 31848190)
